GO term: carnosine synthase activity
Species: Rattus norvegicus
Database: Gene Ontology annotations
Description: Catalysis of the reaction: beta-alanine + L-histidine + ATP = carnosine + ADP + phosphate + H+.
Identifier: GO:0047730
Parent terms: is a acid-amino acid ligase activity
Aspect: molecular function
Evidence codes: IEA electronic annotation; ISO sequence orthology

Genes annotated directly (1):
- Carns1 (carnosine synthase 1): enables, IEA; ISO
